# thiamine diphosphate phosphatase activity

Organism: Nakaseomyces glabratus CBS 138
Source: Gene Ontology annotations
Aspect: molecular function
Evidence codes: IMP mutant phenotype

Catalysis of the reaction: thiamine diphosphate + H2O = thiamine monophosphate + phosphate.

Genes annotated directly (1):
- PMU3 (phosphoglycerate mutase family protein): enables, IMP PMID:29748198

Identifier: GO:0004787
Synonyms: thiamin pyrophosphatase activity; thiamin-pyrophosphatase activity; thiamine pyrophosphatase activity; thiamine-diphosphatase activity; TPPase activity
Parent terms: is a pyrophosphatase activity
